Escherichia coli UMN026: curated Gene Ontology annotations
Source: UniProt-GOA
Evidence codes: IDA direct assay; ISS sequence or structural similarity

DNA endonuclease activity (molecular function, GO:0004520)
- rpnD (Recombination-promoting nuclease RpnD): enables, IDA PMID:28096446

glycerol kinase activity (molecular function, GO:0004370)
- glpK (Glycerol kinase): enables, ISS

magnesium ion binding (molecular function, GO:0000287)
- cof (HMP-PP phosphatase): enables, ISS

phosphatase activity (molecular function, GO:0016791)
- cof: enables, ISS

protein homodimerization activity (molecular function, GO:0042803)
- hemF (Oxygen-dependent coproporphyrinogen-III oxidase): enables, ISS

DNA recombination (biological process, GO:0006310)
- rpnD: involved in, IDA PMID:28096446

cell adhesion involved in single-species biofilm formation (biological process, GO:0043709)
- yeeJ (Inverse autotransporter adhesin YeeJ): involved in, IDA PMID:28900103

glycerol metabolic process (biological process, GO:0006071)
- glpK: involved in, ISS

cell outer membrane (cellular component, GO:0009279)
- yeeJ: located in, ISS
